# P-body assembly

Organism: Arabidopsis thaliana
Source: Gene Ontology annotations
Aspect: biological process
Evidence codes: IBA biological aspect of ancestor; IMP mutant phenotype

The aggregation, arrangement and bonding together of proteins and RNA molecules to form a cytoplasmic mRNA processing body.

Genes annotated directly (2):
- SPI (BEACH-DOMAIN HOMOLOG A1): acts upstream of or within, IMP PMID:26133670
- DCP5 (decapping 5): acts upstream of or within, IMP PMID:19855049 | involved in, IBA

Genes annotated directly: involved in, IBA (12):
AT1G79090 AT2G45810 AT3G22270 AT3G61240 AT4G14990 AT4G19260 AT4G19275 AT4G19340 AT4G19360 DCP5-L emb1644 RH8

Identifier: GO:0033962
Synonyms: cytoplasmic mRNA processing body assembly; P body assembly
Parent terms: is a membraneless organelle assembly
